Organism: Mus musculus
Source: Enrichr library MGI Mammalian Phenotype 2017
Set type: genes associated with a phenotype

Genes (13):
- Chst11 (carbohydrate sulfotransferase 11)
- Col2a1 (collagen, type II, alpha 1)
- Disp1 (dispatched RND transporter family member 1)
- Dlx5 (distal-less homeobox 5)
- Dlx6 (distal-less homeobox 6)
- Fgfr1 (fibroblast growth factor receptor 1)
- Flnb (filamin, beta)
- Cycs (cytochrome c, somatic)
- Lrp2 (low density lipoprotein receptor-related protein 2)
- Mnt (max binding protein)
- Ndst1 (N-deacetylase/N-sulfotransferase (heparan glucosaminyl) 1)
- Rpgrip1l (Rpgrip1-like)
- Tcof1 (treacle ribosome biogenesis factor 1)

Gene list: MP:0005274 abnormal viscerocranium morphology
